Pathway: Sucrase-Isomaltase Deficiency
Species: Mus musculus
Database: PathWhiz, Enrichment Map gene sets
Identifier: PW000533
Note: members projected from human orthologs

Genes (15):
Sis Pygl Amy2a5 Hk2 Ugp2 Gpi1 Gys2 Mgam Ugdh Gusb Agl Pgm1 Gbe1 Pgm2l1 Gck
